N-acetylmuramoyl-L-alanine amidase activity
Canis lupus familiaris, Gene Ontology annotations

Catalysis of the hydrolysis of the link between N-acetylmuramoyl residues and L-amino acid residues in certain bacterial cell-wall glycopeptides.

Identifier: GO:0008745
Parent terms: is a hydrolase activity, acting on carbon-nitrogen (but not peptide) bonds, in linear amides; is a peptidoglycan muralytic activity
Aspect: molecular function
Evidence codes: IBA biological aspect of ancestor; IEA electronic annotation

Genes annotated directly (2):
- PGLYRP1 (peptidoglycan recognition protein 1): enables, IEA; IBA
- PGLYRP2 (peptidoglycan recognition protein 2): enables, IEA; IBA
